Gene list: 4-hydroxyproline metabolic process
Species: Homo sapiens
Database: Harmonizome dataset GO Biological Process Annotations 2023
Description: The chemical reactions and pathways involving 4-hydroxyproline, C5H9NO3, a derivative of the amino acid proline. The presence of hydroxyproline is essential to produce stable triple helical tropocollagen, hence the problems caused by ascorbate deficiency in scurvy. This unusual amino acid is also present in considerable amounts in the major glycoprotein of primary plant cell walls. (Gene Ontology, GO_0019471)
Link: http://amigo.geneontology.org/amigo/term/GO_0019471
Set type: biological process
Association: gene-biological process associations from curated gene annotations
Measurement: association by literature curation

Genes (4):
ALDH4A1, GOT2, HOGA1, PRODH
